Set: maxik
Species: Homo sapiens
Database: Harmonizome dataset GeneRIF Biological Term Annotations
Set type: biological term
Association: gene-biological term associations from literature-supported statements describing functions of genes
Measurement: association by literature curation

Genes (8):
- ABCC1 (ATP binding cassette subfamily C member 1 (ABCC1 blood group))
- TBXA2R (thromboxane A2 receptor)
- KCNMB4 (potassium calcium-activated channel subfamily M regulatory beta subunit 4)
- KCNMB1 (potassium calcium-activated channel subfamily M regulatory beta subunit 1)
- CAV2 (caveolin 2)
- CAV1 (caveolin 1)
- NRDC (nardilysin convertase)
- KCNMA1 (potassium calcium-activated channel subfamily M alpha 1)
